ribose phosphate metabolic process
Aspergillus nidulans FGSC A4, Gene Ontology annotations

The chemical reactions and pathways involving ribose phosphate, any phosphorylated ribose sugar.

Identifier: GO:0019693
Synonyms: ribose phosphate metabolism
Parent terms: is a organophosphate metabolic process; is a carbohydrate derivative metabolic process
Child terms with annotated genes: ribonucleotide metabolic process (77); ribose phosphate biosynthetic process (55); 5-phosphoribose 1-diphosphate metabolic process (3)
Aspect: biological process
Evidence codes: IBA biological aspect of ancestor; IEA electronic annotation

Genes annotated directly (1):
- ANIA_07711 (ADP-ribose diphosphatase): involved in, IBA; IEA

Further genes annotated to more specific terms (81):
- adB (adenylosuccinate synthase)
- ade1 (bifunctional aminoimidazole ribotide synthase/glycinamide ribotide synthase)
- ade13 (adenylosuccinase ADE13)
- adk1 (adenylate kinase ADK1)
- ANIA_00210 (apyrase)
- ANIA_00252 (F1F0 ATP synthase subunit gamma)
- ANIA_00259 (adenylate kinase ADK2)
- ANIA_00490 (putative CTP synthase)
- ANIA_00495 (formyltetrahydrofolate deformylase)
- ANIA_00919 (uncharacterized protein)
- ANIA_00943 (F1F0 ATP synthase subunit g)
- ANIA_01202 (protein ndxA)
- ANIA_01523 (F1F0 ATP synthase subunit alpha)
- ANIA_01888 (class II fructose-bisphosphate aldolase)
- ANIA_01965 (ribose phosphate diphosphokinase subunit prs2)
- ANIA_02180 (protein xprF)
- ANIA_02272 (adenosine kinase)
- ANIA_02315 (F1F0 ATP synthase subunit beta)
- ANIA_02334 (class II fructose-bisphosphate aldolase)
- ANIA_02583 (glyceraldehyde-3-phosphate dehydrogenase (phosphorylating) gpdC)
- ANIA_02638 (hexokinase hxkB)
- ANIA_02875 (fructose-bisphosphate aldolase FBA1)
- ANIA_03059 (protein pgmA)
- ANIA_03169 (ribose phosphate diphosphokinase subunit prs3)
- ANIA_03223 (6-phosphofructo-1-kinase)
- ANIA_03626 (phosphoribosylaminoimidazole carboxylase ADE2)
- ANIA_04255 (hexokinase hxkC)
- ANIA_04464 (purine biosynthesis protein purH)
- ANIA_04739 (phosphoribosylaminoimidazolesuccinocarboxamide synthase)
- ANIA_04927 (ATP synthase subunit H)
- ANIA_05884 (orotate phosphoribosyltransferase pyrF)
- ANIA_05908 (protein tpiB)
- ANIA_05909 (protein pyrE)
- ANIA_06037 (glucose-6-phosphate isomerase)
- ANIA_06232 (H(+)-transporting V1 sector ATPase subunit B)
- ANIA_06251 (polyphosphatase DDP1)
- ANIA_06287 (F1F0 ATP synthase subunit 5)
- ANIA_06631 (F1F0 ATP synthase subunit d)
- ANIA_06711 (ribose phosphate diphosphokinase subunit PRS1)
- ANIA_06993 (xanthine phosphoribosyltransferase)
- ANIA_07115 (RelA/SpoT domain-containing protein)
- ANIA_07502 (uridine kinase family protein)
- ANIA_08021 (protein vmaA)
- ANIA_08022 (uncharacterized protein)
- ANIA_08121 (phosphoribosylformylglycinamidine synthase)
- ANIA_08720 (histidine phosphatase family protein)
- ANIA_08872 (uncharacterized protein)
- ANIA_09083 (adenine phosphoribosyltransferase APT1)
- ANIA_10032 (F1F0 ATP synthase subunit delta)
- ANIA_10047 (uncharacterized protein)
- ANIA_10131 (dihydroorotase)
- ANIA_10188 (guanylate kinase)
- ANIA_10626 (F0F1 ATP synthase subunit alpha)
- ANIA_10753 (phosphoribosylglycinamide formyltransferase)
- ANIA_10837 (amidophosphoribosyltransferase)
- ANIA_11303 (ATP synthase subunit e)
- ANIA_11444 (F1F0 ATP synthase subunit i)
- ANIA_11499 (ATP synthase subunit epsilon family protein)
- ANIA_11543 (ATP19 family protein)
- ANIA_11565 (F1F0 ATP synthase subunit f)
- ANID_20004 (hypothetical protein)
- ANID_20010 (ATP synthase subunit 6)
- ANID_20017 (ATP synthase subunit 9)
- atp4 (F1F0 ATP synthase subunit 4)
- atp8
- atp9
- cyaA
- enoA
- fmn1 (riboflavin kinase)
- gpdA (glyceraldehyde 3-phosphate dehydrogenase GpdA)
- gua1 (GMP synthase (glutamine-hydrolyzing))
- hxkA
- isn1 (IMP 5'-nucleotidase)
- pdeA (3',5'-cyclic-nucleotide phosphodiesterase PDE1)
- pgkA (phosphoglycerate kinase pgkA)
- pkiA
- pyrABCN
- pyrG (orotidine-5'-phosphate decarboxylase pyrG)
- swoH
- tpiA
- ura6 (uridylate kinase ura6)
